Organism: Drosophila melanogaster
Source: FlyBase gene groups

Calcium and voltage-activated large conductance potassium channels (BKCA) (1):
- slo (slowpoke)

Small conductance calcium-activated potassium channels (SM-KCA) (1):
SK

Gene group: Calcium-activated potassium channels (CAKC)
Identifier: FBgg0002020
Parent terms: subgroup of Calcium-activated ion channels (CAACT)
Child terms with annotated genes: Calcium and voltage-activated large conductance potassium channels (BKCA) (1); Small conductance calcium-activated potassium channels (SM-KCA) (1)
